# secondary active sulfate transmembrane transporter activity

Organism: Dictyostelium discoideum
Source: Gene Ontology annotations
Aspect: molecular function
Evidence codes: IEA electronic annotation

Enables the secondary active transfer of sulfate from one side of a membrane to the other. Secondary active transport is the transfer of a solute across a membrane, up its concentration gradient. The transporter binds the solute and undergoes a series of conformational changes. Transport works equally well in either direction and is driven by a chemiosmotic source of energy. Secondary active transporters include symporters and antiporters.

Genes annotated directly (2):
- DDB_G0286611 (RNA recognition motif-containing protein RRM): enables, IEA
- DDB_G0268074 (hypothetical protein): enables, IEA

Identifier: GO:0008271
Synonyms: secondary active sulphate transmembrane transporter activity; sulphate porter activity
Parent terms: is a sulfate transmembrane transporter activity; is a secondary active transmembrane transporter activity
